Organism: Rattus norvegicus
Source: miEAA, GO Annotations indirect mature

microRNAs (3):
- rno-let-7d-5p
- rno-miR-21-5p
- rno-miR-222-3p

microRNA set: metalloendopeptidase inhibitor activity (GO:0008191)
